LINC02264
Homo sapiens, Enrichr library lncHUB lncRNA Co-Expression

Set type: genes whose expression correlates most with the named gene across public RNA-seq samples
Resource: https://amp.pharm.mssm.edu/lnchub/

Genes (100):
- ACTRT1 (actin related protein T1)
- ADAM30 (ADAM metallopeptidase domain 30)
- ADAM32 (ADAM metallopeptidase domain 32)
- ANKRD36B (ankyrin repeat domain 36B)
- ARL13A (ARF like GTPase 13A)
- ATXN7 (ataxin 7)
- C16orf90 (chromosome 16 open reading frame 90)
- C20orf173 (chromosome 20 open reading frame 173)
- C9orf153 (chromosome 9 open reading frame 153)
- CATSPER4 (cation channel sperm associated 4)
- CBLL2 (Cbl proto-oncogene like 2)
- CIMIP7 (ciliary microtubule inner protein 7)
- DEFB107B (defensin beta 107B)
- DEFB116 (defensin beta 116)
- ELK4 (ETS transcription factor ELK4)
- FAM186A (family with sequence similarity 186 member A)
- FAM236C (family with sequence similarity 236 member C)
- FAM47A (family with sequence similarity 47 member A)
- GARIN6 (golgi associated RAB2 interactor family member 6)
- GJE1 (gap junction protein epsilon 1)
- GLYATL3 (glycine-N-acyltransferase like 3)
- GPCPD1 (glycerophosphocholine phosphodiesterase 1)
- GPR52 (G protein-coupled receptor 52)
- GPR82 (G protein-coupled receptor 82)
- H4C7 (H4 clustered histone 7)
- KLF18 (KLF transcription factor 18)
- KRTAP6-3 (keratin associated protein 6-3)
- LRRC3C (leucine rich repeat containing 3C)
- MTRNR2L12 (MT-RNR2 like 12 (pseudogene))
- MTRNR2L3 (MT-RNR2 like 3 (pseudogene))
- MTRNR2L4 (MT-RNR2 like 4 (pseudogene))
- NLRP2B (NLR family pyrin domain containing 2B)
- NOPCHAP1 (NOP protein chaperone 1)
- OR10A2 (olfactory receptor family 10 subfamily A member 2)
- OR10A5 (olfactory receptor family 10 subfamily A member 5)
- OR10C1 (olfactory receptor family 10 subfamily C member 1)
- OR10J5 (olfactory receptor family 10 subfamily J member 5)
- OR10V1 (olfactory receptor family 10 subfamily V member 1)
- OR11L1 (olfactory receptor family 11 subfamily L member 1)
- OR1A2 (olfactory receptor family 1 subfamily A member 2)
- OR1D5 (olfactory receptor family 1 subfamily D member 5)
- OR1L6 (olfactory receptor family 1 subfamily L member 6)
- OR1N2 (olfactory receptor family 1 subfamily N member 2)
- OR2AG1 (olfactory receptor family 2 subfamily AG member 1)
- OR2AP1 (olfactory receptor family 2 subfamily AP member 1)
- OR2L8 (olfactory receptor family 2 subfamily L member 8)
- OR2M7 (olfactory receptor family 2 subfamily M member 7)
- OR2T27 (olfactory receptor family 2 subfamily T member 27)
- OR2T4 (olfactory receptor family 2 subfamily T member 4)
- OR4D11 (olfactory receptor family 4 subfamily D member 11)
- OR4D5 (olfactory receptor family 4 subfamily D member 5)
- OR4K14 (olfactory receptor family 4 subfamily K member 14)
- OR4K5 (olfactory receptor family 4 subfamily K member 5)
- OR4P4 (olfactory receptor family 4 subfamily P member 4)
- OR4X1 (olfactory receptor family 4 subfamily X member 1)
- OR51A2 (olfactory receptor family 51 subfamily A member 2)
- OR51A4 (olfactory receptor family 51 subfamily A member 4)
- OR51A7 (olfactory receptor family 51 subfamily A member 7)
- OR51C1 (olfactory receptor family 51 subfamily C member 1)
- OR51F1 (olfactory receptor family 51 subfamily F member 1)
- OR51F2 (olfactory receptor family 51 subfamily F member 2)
- OR51G1 (olfactory receptor family 51 subfamily G member 1)
- OR51L1 (olfactory receptor family 51 subfamily L member 1)
- OR51S1 (olfactory receptor family 51 subfamily S member 1)
- OR51T1 (olfactory receptor family 51 subfamily T member 1)
- OR51V1 (olfactory receptor family 51 subfamily V member 1)
- OR52A1 (olfactory receptor family 52 subfamily A member 1)
- OR52B2 (olfactory receptor family 52 subfamily B member 2)
- OR52R1 (olfactory receptor family 52 subfamily R member 1)
- OR5L1 (olfactory receptor family 5 subfamily L member 1)
- OR6A2 (olfactory receptor family 6 subfamily A member 2)
- OR6N1 (olfactory receptor family 6 subfamily N member 1)
- OR6Q1 (olfactory receptor family 6 subfamily Q member 1)
- OR8H1 (olfactory receptor family 8 subfamily H member 1)
- OR8H2 (olfactory receptor family 8 subfamily H member 2)
- OR9A2 (olfactory receptor family 9 subfamily A member 2)
- PBOV1 (prostate and breast cancer overexpressed 1)
- POTEH (POTE ankyrin domain family member H)
- POTEI (POTE ankyrin domain family member I)
- POU5F2 (POU domain class 5, transcription factor 2)
- PRAMEF18 (PRAME family member 18)
- PRSS48 (serine protease 48)
- SLC36A3 (solute carrier family 36 member 3)
- SLX4IP (SLX4 interacting protein)
- SPATA31G1 (SPATA31 subfamily G member 1)
- SPIN2A (spindlin family member 2A)
- TAS2R13 (taste 2 receptor member 13)
- TAS2R3 (taste 2 receptor member 3)
- TAS2R30 (taste 2 receptor member 30)
- TAS2R39 (taste 2 receptor member 39)
- TAS2R4 (taste 2 receptor member 4)
- UBN2 (ubinuclein 2)
- WDR93 (WD repeat domain 93)
- ZCCHC13 (zinc finger CCHC-type containing 13)
- ZIM3 (zinc finger imprinted 3)
- ZNF121 (zinc finger protein 121)
- ZNF283 (zinc finger protein 283)
- ZNF841 (zinc finger protein 841)
- ZNF852 (zinc finger protein 852)
- ZNF891 (zinc finger protein 891)
